# angiotensin-mediated vasoconstriction involved in regulation of systemic arterial blood pressure (GO:0001998)

Organism: Mus musculus
Source: miEAA, GO Annotations indirect mature

microRNAs (6):
- mmu-miR-124-3p
- mmu-miR-133a-3p
- mmu-miR-155-5p
- mmu-miR-31-5p
- mmu-miR-370-3p
- mmu-miR-5046
